Reactome 2022
Organism: Homo sapiens
Source: Enrichr
Each entry lists genes taking part in a curated pathway.

VEGF Binds To VEGFR Leading To Receptor Dimerization R-HSA-195399: FLT1, FLT4, VEGFC, KDR, VEGFD, VEGFA, PGF, VEGFB
VLDL Clearance R-HSA-8964046: APOC1, APOBR, LSR, VLDLR, APOB
Vasopressin-like Receptors R-HSA-388479: OXTR, AVPR2, NLRP3, AVPR1A, AVPR1B, OXT
Virus Assembly And Release R-HSA-168268: BLOC1S6, XK, PBRM1, CANX, CALR, GNL3
Vitamin B1 (Thiamin) Metabolism R-HSA-196819: THTPA, SLC25A19, TPK1, SLC19A2, SLC19A3
Vitamin B2 (Riboflavin) Metabolism R-HSA-196843: ENPP1, SLC52A3, RFK, ACP5, SLC52A1, SLC52A2, FLAD1
Vitamin C (Ascorbate) Metabolism R-HSA-196836: CYB5R3, GSTO2, GSTO1, SLC2A1, SLC23A1, SLC2A3, CYB5A
Vitamins R-HSA-211916: CYP27B1, CYP26A1, CYP26B1, CYP24A1, CYP26C1, CYP2R1
WNT Mediated Activation Of DVL R-HSA-201688: CSNK2A2, CSNK2B, DVL2, DVL3, PIP5K1B, CSNK1E
Wax And Plasmalogen Biosynthesis R-HSA-8848584: AWAT2, AGPS, GNPAT, DHRS7B, FAR1, FAR2, AWAT1
Zinc Efflux And Compartmentalization By SLC30 Family R-HSA-435368: SLC30A8, SLC30A7, SLC30A3, SLC30A6, SLC30A5, SLC30A2, SLC30A1
Mitochondrial Fatty Acid Beta-Oxidation Of Unsaturated Fatty Acids R-HSA-77288: HADHB, ACADM, ACADL, ECI1, HADHA, DECR1
p75NTR Negatively Regulates Cell Cycle Via SC1 R-HSA-193670: NGFR, HDAC3, HDAC1, HDAC2, PRDM4, NGF
rRNA Modification In Mitochondrion R-HSA-6793080: MTERF4, NSUN4, TFB1M, MRM1, MRM2, MRM3
tRNA Processing In Mitochondrion R-HSA-6785470: TRMT10C, ELAC2, PRORP, TRNT1, HSD17B10
vRNP Assembly R-HSA-192905: BLOC1S6, HSP90AA1, PBRM1, GNL3, IPO5
